Relations of Homo sapiens AGAP9 in curated interaction databases, through Pathway Commons

AGAP9 interacts with HSPB1 (IntAct) [PMID 25277244]; PRKD2 (BioGRID) [PMID 30652415].